# increased susceptibility to pharmacologically induced seizures

Organism: Mus musculus
Source: Mouse Genome Informatics, Mammalian Phenotype annotations of single-gene genotypes

inability to withstand doses of pharmacological drugs that induce seizure activity in normal animals; exhibit a lower threshold to induce seizure activity

Genes whose perturbation gives this phenotype (116):
- Elfn2 (leucine rich repeat and fibronectin type III, extracellular 2): Elfn2<tm1(KOMP)Vlcg>/Elfn2<tm1(KOMP)Vlcg> PMID:31485013
- Mc2r (melanocortin 2 receptor): Mc2r<tm1Dgen>/Mc2r<tm1Dgen>
- Hcn2 (hyperpolarization-activated, cyclic nucleotide-gated K+ 2): Hcn2<ap>/Hcn2<+> PMID:19150498
- Fgf14 (fibroblast growth factor 14): Fgf14<tm1Dor>/Fgf14<tm1Dor> PMID:12123606
- Baiap3 (BAI1-associated protein 3): Baiap3<tm1Smwk>/Baiap3<tm1Smwk> PMID:23698091
- Hcrtr1 (hypocretin (orexin) receptor 1): Hcrtr1<tm1Dgen>/Hcrtr1<tm1Dgen>
- Npy (neuropeptide Y): Npy<tm1Rpa>/Npy<tm1Rpa> PMID:8632796
- Lamp5 (lysosomal-associated membrane protein family, member 5): Lamp5<em1Lmit>/Lamp5<em1Lmit> PMID:35780436; Lamp5<em1Lmit>/Lamp5<+> PMID:35780436
- Htr4 (5 hydroxytryptamine (serotonin) receptor 4): Htr4<tm1Comp>/Htr4<tm1Comp> PMID:14724239
- Cacna1a (calcium channel, voltage-dependent, P/Q type, alpha 1A subunit): Cacna1a<tg>/Cacna1a<tg> PMID:572084
- Cnr1 (cannabinoid receptor 1): Cnr1<tm1.1Ltz>/Cnr1<tm1.1Ltz> PMID:14526074; Cnr1<tm1.1Ltz>/Cnr1<+> PMID:14526074; Cnr1<tm2Ltz>/Cnr1<tm2Ltz> PMID:23785142
- Atp6v1b2 (ATPase, H+ transporting, lysosomal V1 subunit B2): Atp6v1b2<em1Pcamp>/Atp6v1b2<+> PMID:37628590; Atp6v1b2<em1Pcamp>/Atp6v1b2<em1Pcamp> PMID:37628590
- Gsg1l (GSG1-like): Gsg1l<tm1.2Tern>/Gsg1l<tm1.2Tern> PMID:32697982
- Gabrg2 (gamma-aminobutyric acid type A receptor, subunit gamma 2): Gabrg2<tm1Spet>/Gabrg2<+> PMID:17947380; Gabrg2<tm1Spet>/Gabrg2<+> PMID:18825662; Gabrg2<tm1.2Rmac>/Gabrg2<+> PMID:33582225
- Mt3 (metallothionein 3): Mt3<tm1Rpa>/Mt3<tm1Rpa> PMID:9006971
- Fzd9 (frizzled class receptor 9): Fzd9<tm1Sjp>/Fzd9<tm1Sjp> PMID:15930120
- Kcna2 (potassium voltage-gated channel, shaker-related subfamily, member 2): Kcna2<tm1Tem>/Kcna2<+> PMID:17634333; Kcna2<tm1Tem>/Kcna2<tm1Tem> PMID:17634333
- Serpine2 (serine (or cysteine) peptidase inhibitor, clade E, member 2): Serpine2<tm1Dmn>/Serpine2<tm1Dmn> PMID:9169529
- Prickle1 (prickle planar cell polarity protein 1): Prickle1<em1Yzou>/Prickle1<+> PMID:34597683
- Ptpro (protein tyrosine phosphatase receptor type O): Ptpro<tm1Dgen>/Ptpro<tm1Dgen>
- Kcna1 (potassium voltage-gated channel, shaker-related subfamily, member 1): Kcna1<tm1Tem>/Kcna1<tm1Tem> PMID:9581771; Kcna1<tm1Tem>/Kcna1<+> PMID:9581771
- Atp1a3 (ATPase, Na+/K+ transporting, alpha 3 polypeptide): Atp1a3<tm1Ute>/Atp1a3<+> PMID:25523819; Atp1a3<tm1.1Tmklh>/Atp1a3<+> PMID:27549929
- Chrna4 (cholinergic receptor, nicotinic, alpha polypeptide 4): Chrna4<tm1Dra>/Chrna4<tm1Dra> PMID:12623222
- Kcnk2 (potassium channel, subfamily K, member 2): Kcnk2<tm1Lzd>/Kcnk2<tm1Lzd> PMID:15175651
- Grm7 (glutamate receptor, metabotropic 7): Grm7<tm1Dgen>/Grm7<tm1Dgen>; Grm7<tm1Betz>/Grm7<tm1Betz> PMID:18716219
- Arx (aristaless related homeobox): Arx<tm3Kki>/Y PMID:19605412
- Amph (amphiphysin): Amph<tm1Pdc>/Amph<tm1Pdc> PMID:11879655
- Letm1 (leucine zipper-EF-hand containing transmembrane protein 1): Letm1<Gt(DD0926)Wtsi>/Letm1<+> PMID:23716663; Letm1<Gt(CC0204)Wtsi>/Letm1<+> PMID:23716663
- Kcnh3 (potassium voltage-gated channel, subfamily H (eag-related), member 3): Kcnh3<tm1.2Tije>/Kcnh3<tm1.2Tije> PMID:20676103
- Htr1a (5-hydroxytryptamine (serotonin) receptor 1A): Htr1a<tm1Toth>/Htr1a<tm1Toth> PMID:11121072
- Ryr2 (ryanodine receptor 2, cardiac): Ryr2<tm2Amks>/Ryr2<tm2Amks> PMID:18483626; Ryr2<tm2Amks>/Ryr2<+> PMID:18483626; Ryr2<tm1Slh>/Ryr2<+> PMID:27482086
- Kcnj6 (potassium inwardly-rectifying channel, subfamily J, member 6): Kcnj6<tm1Stf>/Kcnj6<tm1Stf> PMID:9023358
- Rbfox3 (RNA binding protein, fox-1 homolog (C. elegans) 3): Rbfox3<tm1a(EUCOMM)Hmgu>/Rbfox3<tm1a(EUCOMM)Hmgu> PMID:26619789
- Pde8a (phosphodiesterase 8A): Pde8a<tm1Dgen>/Pde8a<tm1Dgen>
- Gal (galanin and GMAP prepropeptide): Gal<tm1Wyn>/Gal<tm1Wyn> PMID:10934278
- Scn2b (sodium channel, voltage-gated, type II, beta): Scn2b<tm1Isom>/Scn2b<tm1Isom> PMID:12481039
- Plcl1 (phospholipase C-like 1): Plcl1<tm1Mh>/Plcl1<tm1Mh> PMID:15464766
- Nos2 (nitric oxide synthase 2, inducible): Nos2<tm1Lau>/Nos2<tm1Lau> PMID:16460714
- Efhc1 (EF-hand domain (C-terminal) containing 1): Efhc1<tm1Kzy>/Efhc1<tm1Kzy> PMID:19147686; Efhc1<tm1Kzy>/Efhc1<+> PMID:19147686
- Slc1a3 (solute carrier family 1 (glial high affinity glutamate transporter), member 3): Slc1a3<tm1Kta>/Slc1a3<tm1Kta> PMID:10529447
- Prrt2 (proline-rich transmembrane protein 2): Prrt2<tm1a(KOMP)Wtsi>/Prrt2<tm1a(KOMP)Wtsi> PMID:28007585
- Drd2 (dopamine receptor D2): Drd2<tm1Ebo>/Drd2<tm1Ebo> PMID:11069974
- Impa1 (inositol (myo)-1(or 4)-monophosphatase 1): Impa1<tm1Lex>/Impa1<tm1Lex> PMID:17460611
- Lrrc4b (leucine rich repeat containing 4B): Lrrc4b<tm1Lex>/Lrrc4b<tm1Lex> PMID:31166939
- Rogdi (rogdi homolog): Rogdi<tm1.2Ics>/Rogdi<tm1.2Ics> PMID:38172607
- Nhlrc1 (NHL repeat containing 1): Nhlrc1<tm1(KOMP)Vlcg>/Nhlrc1<tm1(KOMP)Vlcg> PMID:21882344
- Slc4a3 (solute carrier family 4 (anion exchanger), member 3): Slc4a3<tm1Cahb>/Slc4a3<tm1Cahb> PMID:16354689
- Oprd1 (opioid receptor, delta 1): Oprd1<tm1Dgen>/Oprd1<tm1Dgen>
- Plaur (plasminogen activator, urokinase receptor): Plaur<tm1Mlg>/Plaur<tm1Mlg> PMID:12533622
- Plcb1 (phospholipase C, beta 1): Plcb1<tm1Hssh>/Plcb1<tm1Hssh> PMID:9305844
- Gabrb3 (GABRB3, gamma-aminobutyric acid type A receptor subunit beta 3): Gabrb3<tm2.1Uru>/Gabrb3<tm2.1Uru> PMID:26627235
- Elfn1 (leucine rich repeat and fibronectin type III, extracellular 1): Elfn1<tm1.1Jaru>/Elfn1<tm1.1Jaru> PMID:25047565
- Cln3 (CLN3 lysosomal/endosomal transmembrane protein, battenin): Cln3<tm1Blda>/Cln3<tm1Blda> PMID:17855597
- Bsn (bassoon): Bsn<tm1Gund>/Bsn<tm1Gund> PMID:12628169
- Kif4 (kinesin family member 4): Kif4<em1Noh>/Y PMID:36482480
- Mecp2 (methyl CpG binding protein 2): Mecp2<tm3Meg>/Y PMID:23770587
- Syngap1 (synaptic Ras GTPase activating protein 1 homolog (rat)): Syngap1<tm1Rlh>/Syngap1<+> PMID:23141534
- Cntn2 (contactin 2): Cntn2<tm1Fuka>/Cntn2<tm1Fuka> PMID:11178983
- Tubg1 (tubulin, gamma 1): Tubg1<tm2.1Ics>/Tubg1<+> PMID:31086189
- Sipa1l1 (signal-induced proliferation-associated 1 like 1): Sipa1l1<tm1Taki>/Sipa1l1<tm1Taki> PMID:35121636
- Nrp2 (neuropilin 2): Nrp2<tm1.2Mom>/Nrp2<tm1.2Mom> PMID:18657176; Nrp2<tm1.2Mom>/Nrp2<+> PMID:18657176
- Mbnl2 (muscleblind like splicing factor 2): Mbnl2<tm1.1Sws>/Mbnl2<tm1.1Sws> PMID:22884328; Mbnl2<tm1.1Sws>/Mbnl2<+> PMID:22884328
- Prickle2 (prickle planar cell polarity protein 2): Prickle2<tm1Nue>/Prickle2<tm1Nue> PMID:21276947
- Klk8 (kallikrein related-peptidase 8): Klk8<tm1Lth>/Klk8<tm1Lth> PMID:11549709
- Scn1a (sodium channel, voltage-gated, type I, alpha): Scn1a<tm1Wac>/Scn1a<+> PMID:17881658; Scn1a<tm1.1Aesc>/Scn1a<+> PMID:20100831; Scn1a<tm1.1Aesc>/Scn1a<+> PMID:21156207; 2 more
- Alg13 (asparagine-linked glycosylation 13): Alg13<em1Bayu>/Y PMID:30872163
- Kcnip1 (Kv channel-interacting protein 1): Kcnip1<tm1Zhzh>/Kcnip1<tm1Zhzh> PMID:19352544
- Kcnq2 (potassium voltage-gated channel, subfamily Q, member 2): Kcnq2<tm1Hsa>/Kcnq2<+> PMID:10854243; Kcnq2<tm1Dgen>/Kcnq2<+>; Kcnq2<Nmf134>/Kcnq2<+> PMID:16464983
- Coq8a (coenzyme Q8A): Coq8a<tm1.1Ics>/Coq8a<tm1.1Ics> PMID:27499294
- Avpr1b (arginine vasopressin receptor 1B): Avpr1b<tm1Dgen>/Avpr1b<tm1Dgen>
- Cacna2d2 (calcium channel, voltage-dependent, alpha 2/delta subunit 2): Cacna2d2<tm1Svi>/Cacna2d2<tm1Svi> PMID:15331424
- Htr2c (5-hydroxytryptamine (serotonin) receptor 2C): Htr2c<tm1Jul>/Y PMID:7700379
- Lgi1 (leucine-rich repeat LGI family, member 1): Lgi1<tm1Mafu>/Lgi1<+> PMID:20133599
- L2hgdh (L-2-hydroxyglutarate dehydrogenase): L2hgdh<Gt(DC0625)Wtsi>/L2hgdh<Gt(DC0625)Wtsi> PMID:25763823
- Lhx6 (LIM homeobox protein 6): Lhx6<tm1Vpa>/Lhx6<tm2Vpa> PMID:22710612
- Ecpas (Ecm29 proteasome adaptor and scaffold): Ecpas<em1Plch>/Ecpas<em1Plch> PMID:31910261
- Slc10a4 (solute carrier family 10 (sodium/bile acid cotransporter family), member 4): Slc10a4<tm1Tigm>/Slc10a4<tm1Tigm> PMID:23022458
- Gdi1 (GDP dissociation inhibitor 1): Gdi1<tm1Ytk>/Gdi1<tm1Ytk> PMID:11027356
- Cdk5r1 (cyclin dependent kinase 5, regulatory subunit 1): Cdk5r1<tm1Lht>/Cdk5r1<tm1Lht> PMID:9010203
- Glra1 (glycine receptor, alpha 1 subunit): Glra1<tm1.1Geh>/Glra1<tm1.1Geh>; Glra1<tm2.1Geh>/Glra1<tm2.1Geh>
- Grm5 (glutamate receptor, metabotropic 5): Grm5<tm1Dgen>/Grm5<tm1Dgen>
- Cit (citron): Cit<tm1Fdc>/Cit<tm1Fdc> PMID:11086988
- Ap3m2 (adaptor-related protein complex 3, mu 2 subunit): Ap3m2<tm1Ohno>/Ap3m2<tm1Ohno> PMID:15492041
- Ptgs2 (prostaglandin-endoperoxide synthase 2): Ptgs2<tm1Unc>/Ptgs2<tm1Unc> PMID:18355636
- Akt3 (Akt serine/threonine kinase 3): Akt3<Nmf350>/Akt3<Nmf350> PMID:21159799; Akt3<Nmf350>/Akt3<+> PMID:21159799
- Kcnt1 (potassium channel, subfamily T, member 1): Kcnt1<em1Lekk>/Kcnt1<+> PMID:32081855
- Neurod2 (neurogenic differentiation 2): Neurod2<tm1Tap>/Neurod2<tm1Tap> PMID:11356028
- Igsf9 (immunoglobulin superfamily, member 9): Igsf9<tm1Kln>/Igsf9<tm1Kln> PMID:24647940
- Phf6 (PHD finger protein 6): Phf6<em1Azbi>/Y PMID:30403997
- Grik2 (glutamate receptor, ionotropic, kainate 2 (beta 2)): Grik2<tm1Bvis>/Grik2<tm1Bvis> PMID:11182093
- Kcnc2 (potassium voltage gated channel, Shaw-related subfamily, member 2): Kcnc2<tm1Rudy>/Kcnc2<tm1Rudy> PMID:11124984
- Slc9a6 (solute carrier family 9 (sodium/hydrogen exchanger), member 6): Slc9a6<tm1Dgen>/Y
- Slc1a2 (solute carrier family 1 (glial high affinity glutamate transporter), member 2): Slc1a2<tm1Kta>/Slc1a2<tm1Kta> PMID:9180080
- Gabra1 (gamma-aminobutyric acid type A receptor subunit alpha 1): Gabra1<tm1.1Uru>/Gabra1<tm1.1Uru> PMID:10548105; Gabra1<tm1.1Geh>/Gabra1<+> PMID:26054439; Gabra1<tm1.1Mjga>/Gabra1<+> PMID:26054439
- Glra3 (glycine receptor, alpha 3 subunit): Glra3<tm1Dgen>/Glra3<tm1Dgen>
- Grik5 (glutamate receptor, ionotropic, kainate 5 (gamma 2)): Grik5<tm1Dgen>/Grik5<tm1Dgen>
- Bhlhe40 (basic helix-loop-helix family, member e40): Bhlhe40<tm1.1Rhli>/Bhlhe40<tm1.1Rhli> PMID:18234890
- Slc12a5 (solute carrier family 12, member 5): Slc12a5<tm1Dlp>/Slc12a5<+> PMID:12000122; Slc12a5<tm1Hsav>/Slc12a5<tm2Hsav> PMID:15813942
- Faim2 (Fas apoptotic inhibitory molecule 2): Faim2<tm1Dgen>/Faim2<tm1Dgen>
- Pcmt1 (protein-L-isoaspartate (D-aspartate) O-methyltransferase 1): Pcmt1<tm1Scl>/Pcmt1<tm1Scl> PMID:9177182
- Pdyn (prodynorphin): Pdyn<tm1(cre)Czer>/Pdyn<+> PMID:17347252; Pdyn<tm1(cre)Czer>/Pdyn<tm1(cre)Czer> PMID:17347252
- Fgf7 (fibroblast growth factor 7): Fgf7<tm1Efu>/Fgf7<tm1Efu> PMID:20505669
- Plppr5 (phospholipid phosphatase related 5): Plppr5<em2Gpt>/Plppr5<em2Gpt> PMID:33692754
- Stam (signal transducing adaptor molecule (SH3 domain and ITAM motif) 1): Stam<tm1Sug>/Stam<tm1Sug> PMID:11340172
- Nr4a3 (nuclear receptor subfamily 4, group A, member 3): Nr4a3<tm1Omc>/Nr4a3<tm1Omc> PMID:15456880
- Slc18a3 (solute carrier family 18 (vesicular monoamine), member 3): Slc18a3<tm1Mca>/Slc18a3<tm1Mca> PMID:18394802
- Npy2r (neuropeptide Y receptor Y2): Npy2r<tm1.1Hhz>/Npy2r<tm1.1Hhz> PMID:16650144
- Szt2 (SZT2 subunit of KICSTOR complex): Szt2<m1Frk>/Szt2<m1Frk> PMID:19624305
- Gfap (glial fibrillary acidic protein): Gfap<tm2Mes>/Gfap<+> PMID:17065456
- Arhgap32 (Rho GTPase activating protein 32): Arhgap32<tm1Taki>/Arhgap32<tm1Taki> PMID:26979507
- Slitrk3 (SLIT and NTRK-like family, member 3): Slitrk3<tm1Jaru>/Slitrk3<tm1Jaru> PMID:22286174
- Adamts4 (ADAM metallopeptidase with thrombospondin type 1 motif 4): Adamts4<tm1Dgen>/Adamts4<tm1Dgen>
- Zbtb20 (zinc finger and BTB domain containing 20): Zbtb20<Tg(PDGFB-APPSwInd)20Lms>/0 PMID:17478722
- Slc12a6 (solute carrier family 12, member 6): Slc12a6<tm1Tjj>/Slc12a6<tm1Tjj> PMID:14532115
- Eml1 (echinoderm microtubule associated protein like 1): Eml1<heco>/Eml1<heco> PMID:18562329
- Htr7 (5-hydroxytryptamine (serotonin) receptor 7): Htr7<tm1Wtkn>/Htr7<tm1Wtkn> PMID:17485199

Identifier: MP:0002906
Synonyms: decreased resistance to pharmacologically induced seizures
Parent terms: is a abnormal seizure response to pharmacological agent; is a increased susceptibility to induction of seizure by inducing agent
